keratin
Homo sapiens, Harmonizome dataset GeneRIF Biological Term Annotations

Set type: biological term
Association: gene-biological term associations from literature-supported statements describing functions of genes
Measurement: association by literature curation

Genes (82):
AKT1, ANXA2, BCL2, CASP3, CD274, CEBPB, CFTR, CLDN1, DGKB, DNAJB1, DSG1, DSG3, EGF, EIF3K, EP300, FHL2, FLG, FOXP3, ID1, ITGB4, IVL, JUN, JUP, KRT1, KRT10,
KRT12, KRT13, KRT14, KRT15, KRT16, KRT17, KRT18, KRT19, KRT2, KRT20, KRT24, KRT3, KRT31, KRT35, KRT4, KRT5, KRT6A, KRT6C, KRT71, KRT72, KRT73, KRT74, KRT77, KRT79, KRT8,
KRT83, KRT86, KRT9, MALT1, MAPK1, MAPK3, MIR492, NEWENTRY, NF1, POU2F3, PTAFR, PTPN1, PTTG1, RAN, RCHY1, RELA, RPS6KA1, S100A6, SACK1H, SERPINH1, SMAD7, SP1, SQSTM1, STUB1, TCHP,
TGFB1, TGM2, TGM3, TP53, TP63, TRADD, VIM
